PMC9538974-JCB 202111137 TableS3.xlsx-AD16 EX527 Up Genes GO BP-Unnamed 106
Homo sapiens, Enrichr library Rummagene signatures

Study: PMC9538974
Set type: gene sets mined from supplementary tables of open-access papers
Resource: https://rummagene.com/

Labelled up (19):
HK2, PTPRM, IFT172, HTT, KIF5C, ST8SIA1, MYO10, C3, MAP3K6, GDF11, MAP2K2, SCN9A, IRAK1, DSP, BACE1, MEF2A, ABCA2, ESRRA, MT-CYB
